Organism: Mus musculus
Source: Alliance of Genome Resources disease annotations
Evidence codes: IEA electronic annotation

Associated genes (1):
- Ttr (transthyretin): implicated via orthology, IEA based on TTR (Hsa)

Disease: dystransthyretinemic hyperthyroxinemia
A hyperthyroxinemia that is characterized by an increased affinity for thyroxine (T4) by transthyretin in clinically euthyroid individuals and that has material basis in heterozygous mutation in the TTR gene on chromosome 18q12.
Identifier: DOID:0080219
Synonyms: DTTRH; dysprealbuminemic hyperthyroxinemia; dystransthyretinemic euthyroidal hyperthyroxinemia; euthryroidal hyperthyroxinemia 2
Parent terms: is a autosomal dominant disease; is a hyperthyroxinemia
